# GO0045727 positive regulation of translation

Organism: Homo sapiens
Source: miEAA, miRWalk GO mature

microRNAs (102):
hsa-let-7a-5p, hsa-let-7b, hsa-let-7b-5p, hsa-let-7d-5p, hsa-miR-1-3p, hsa-miR-100-5p, hsa-miR-103a-3p, hsa-miR-10a-5p, hsa-miR-10b-5p, hsa-miR-124-3p, hsa-miR-125a-5p, hsa-miR-125b-5p, hsa-miR-129-2-3p, hsa-miR-129-5p, hsa-miR-1295a, hsa-miR-130b-3p, hsa-miR-130b-5p, hsa-miR-132-3p, hsa-miR-138-5p, hsa-miR-140-5p, hsa-miR-144-3p, hsa-miR-149-5p, hsa-miR-150-5p, hsa-miR-151a-5p, hsa-miR-155-5p,
hsa-miR-16-5p, hsa-miR-17-5p, hsa-miR-181a-5p, hsa-miR-181b-5p, hsa-miR-181d-5p, hsa-miR-182-5p, hsa-miR-183-5p, hsa-miR-186-5p, hsa-miR-18a-3p, hsa-miR-18a-5p, hsa-miR-191-5p, hsa-miR-192-5p, hsa-miR-193b-3p, hsa-miR-194-5p, hsa-miR-199a-5p, hsa-miR-199b-5p, hsa-miR-19a-3p, hsa-miR-200b-3p, hsa-miR-200c-3p, hsa-miR-204-5p, hsa-miR-205-5p, hsa-miR-20a-5p, hsa-miR-21-5p, hsa-miR-215-5p, hsa-miR-22-3p,
hsa-miR-221-3p, hsa-miR-23a-3p, hsa-miR-23b-3p, hsa-miR-24-3p, hsa-miR-25-3p, hsa-miR-26a-5p, hsa-miR-26b-5p, hsa-miR-29a-3p, hsa-miR-29b-3p, hsa-miR-302b-3p, hsa-miR-30a-3p, hsa-miR-30a-5p, hsa-miR-30b-5p, hsa-miR-30c-5p, hsa-miR-30e-5p, hsa-mir-31, hsa-miR-320a-3p, hsa-miR-324-3p, hsa-miR-326, hsa-miR-330-3p, hsa-miR-331-3p, hsa-miR-335-5p, hsa-miR-340-5p, hsa-miR-365a-3p, hsa-miR-372-3p,
hsa-miR-374a-5p, hsa-miR-375-3p, hsa-miR-421, hsa-miR-423-3p, hsa-miR-423-5p, hsa-miR-429, hsa-miR-455-3p, hsa-miR-484, hsa-miR-505-5p, hsa-miR-519a-3p, hsa-miR-519b-3p, hsa-miR-519c-3p, hsa-miR-548d-3p, hsa-miR-559, hsa-miR-615-3p, hsa-miR-629-3p, hsa-miR-744-5p, hsa-miR-760, hsa-miR-877-3p, hsa-miR-877-5p, hsa-miR-9-5p, hsa-miR-92a-3p, hsa-miR-92b-3p, hsa-miR-93-5p, hsa-miR-98-5p,
hsa-miR-99a-5p, hsa-miR-99b-5p
